Organism: Homo sapiens
Source: Enrichr library Rare Diseases GeneRIF Gene Lists
Set type: genes associated with a disease
Resource: https://www.ncbi.nlm.nih.gov/gene/about-generif

Genes (209):
STAT4, EFEMP1, KIR2DS4, TNFSF12, ARRB1, KRT18, CCL2, CXCL10, RORC, IL22, IL13, GCGR, TCL1A, KIR3DL1, PLA2R1, IL12B, ACTN1, RUVBL1, KIR2DS1, AIMP1, TBX21, ENTPD1, FCGR3B, IL12A, HLA-DRB1,
IL1RN, CD3G, YY1, HGF, CR2, PTPN22, KRT8, MTTP, KIR2DS2, CARD10, HLA-A, HLA-DQA1, FASLG, TRIM22, ACE, IMPDH2, HNRNPA2B1, AIRE, LCK, CXCL8, CD4, AFP, GOLM1, TNFSF13, HLA-DRB4,
IL17A, POMC, TNIP1, CYGB, KIR2DS3, FOXP3, RETN, BCL2, FCRL3, MLKL, KIR2DL5A, RIPK3, TPMT, EDN3, CD209, KIR2DL1, SLC11A1, TNF, CFTR, TIMD4, FCGR2A, SLA, PDCD1LG2, KIR2DP1, HAMP,
IL4, MAPK1, TNFRSF6B, STAT6, MIR26B, CYP2E1, EBI3, MAPK8, MAPK9, NUP210, DBT, ARG1, LGALS9, CYP2D6, IL23A, ST2, LAMB2, TRB, RUVBL2, IL23R, FCGR3A, DPP4, ASGR1, KIR2DL3, CD28,
CTLA4, NLRP3, CCR5, IL1B, LUM, EPCAM, PHGDH, INS, PTPRC, BAG6, GCG, CYP27B1, HLA-DRA, IL4R, NOS2, PDCD1, TIMELESS, MICA, GSTM1, EPO, CFLAR, SERPINB3, FAS, C5, ATP5F1A,
SERPINA1, HSPA5, CD40, CYP2A6, NFKBIL1, ABCC2, APOA2, KIR3DS1, GSTT1, CXCL11, RIGI, SIRT1, HAVCR2, TERT, ZBTB24, KRT19, HLA-G, SPP1, HAVCR1, NCR1, SHC1, MBL2, ACTB, CXCL9, TGFB1,
SIRPA, CTHRC1, TNFSF13B, SH2B3, CNR2, CYP7B1, MIR122, HLA-DRB5, AHSG, UGT1A6, TNFRSF18, KLRK1, CD81, PPIA, DNASE1, MIF, FCGR2B, TLR5, TNFRSF12A, LGALS3BP, PIK3CG, IL21, IL16, CALR, KIR2DS5,
IL2RA, LTBR, HLA-B, CD274, AXL, DDC, HSP90B1, DDX39B, IL6, KIR2DL2, CYP2C19, TNFRSF1B, CD163, HLA-DQB1, NAMPT, FADD, LTA, MTHFR, INSR, RDX, ICOS, HLA-DRB3, SEPSECS, OPRD1, VDR,
HLA-DPB1, ATP7B, HLA-C, HMGB1, IFNG, EDN1, ABL1, IL10, STAT3

Set: Autoimmune hepatitis
